Transcription factor: PPARA (peroxisome proliferator activated receptor alpha)
Species: Homo sapiens
Database: ChEA3 tissue library, other lower GI
Content: genes co-expressed with the factor in samples of this tissue

Co-expressed genes (300):
VIL1, ANKS4B, TEP1, ZZEF1, CORO2A, CRACD, NHSL1, MEP1A, ISX, MYO7B, HEPH, CDH17, EPHX2, HNF4A, MYORG, USH1C, GIPC2, BTNL8, DDC, TNIK, PBLD, DUSP16, TMEM45B, GPD1, CLRN3,
KBTBD11, ACE2, ATRN, PLD1, SEMA6D, CHP2, PPIP5K1, HKDC1, PLA2G12B, GUCY2C, ACOX1, A1CF, ATP8B1, ATP1A1, TMEM164, GATA6, OAT, MYO5B, NR1H4, SLC39A5, UNC5CL, MUC13, RNF128, EPCAM, SLC6A19,
ALDH18A1, SLC6A20, MOGAT2, TMPRSS2, TJP2, SLC5A12, BTNL3, MYO1A, TDP2, LGALS2, ABCC2, XPNPEP2, SLC36A1, PRKG2, TRIM14, ACSS1, TSPAN3, SLC22A23, GOLIM4, IL22RA1, DENND5B, NR1I2, ABCC6, SLC46A3, SLC27A2,
PLEKHG6, SLC17A4, TNFRSF11A, ANPEP, KIF3B, MYO1D, F2RL1, RBP2, STX3, SLC9A3, TMT1B, NPY6RP, GSTA1, MTMR11, SFXN3, TM4SF20, SLCO2B1, SMLR1, GCNT1, FARP2, SOWAHA, POF1B, AFG3L2, PTPRF, RAB11FIP1,
SULT1B1, LRRC19, CASK, ERBB3, SLC7A7, GK, ENTPD5, IGSF3, MUC17, LY75, GNG12, PTK2B, MAPK13, PIK3C2B, ADGRG7, CDX2, NEDD4L, SLC35D1, CGN, HHLA2, SLC2A2, SLC6A7, ELOVL7, MTTP, HNF4G,
PLEKHA7, NBR1, CERK, LPIN2, RALGPS1, UNC93A, LGALS4, APOB, CDHR5, PCSK5, NR5A2, MAF, DNASE1, ANO6, C1orf115, PRR5L, CDHR2, DHRS11, CPS1, CLDN2, NPTN, SEMA6A, SUCLG2, SIPA1L3, SULT2A1,
CHPT1, RBM47, AADAC, OTC, PKLR, TSPAN8, TMBIM6, AGXT2, CEBPG, LPGAT1, ACOX2, INAVA, PLEKHA6, OIT3, RAVER2, MTMR4, PLCB3, B3GNT3, IFNLR1, MYH14, PLEKHS1, EPPK1, PRODH, PDZD7, ENPP7,
MRO, GLS, NCOA4, OSBP2, AKAP1, TMEM236, MYO7A, ERAP1, PRAG1, LIMA1, ATP1B3, PTGER4, GALC, DSP, HNF1A, SH3BGRL2, ABHD6, LCT, CRYBG1, TRIM10, ACO1, GNS, FLNB, SLC5A1, B3GNT7,
PSEN1, LIPA, CLIC5, NET1, VWA5A, MFN2, KIAA1671, SLC5A9, GATA5, MISP, PFKFB2, PLEKHB2, PAPSS2, CAST, PGPEP1, CTNND1, GALNT8, LRATD1, MARCHF8, LRRC66, SLC15A1, NOL4L, MGAT4A, TINAG, CAMK2N1,
ENTPD7, NEO1, SLC7A9, DOK4, B3GALT5, ST14, CMTM4, GRAMD1B, PAQR8, PPARGC1B, CCL15, NFATC2, PLEKHH1, C2orf72, DAB1, RREB1, CYP2C18, LRP5, CAB39, AMN, ABR, NR3C2, SYK, PAG1, VPS35,
UGT8, CCL25, PIPOX, HEPACAM2, FUCA1, ANXA13, DSC2, LASP1, CYP27A1, PDE3A, SI, PTPRH, CYP2C19, CFTR, NCOA1, IYD, CHRM4, PRDM16, CARMIL1, B3GNT5, NLRP6, C1orf116, LNX2, LMTK1, APOA1,
NHERF1, ATP9A, ACVR1B, SEC24A, DENND1A, FABP1, LRRC8D, MYO15B, IL17RE, PDLIM5, LTA4H, CES2, NDRG1, HADHA, DGAT1, KHK, GUCD1, ATP8A1, MACROH2A1, TLDC2, ALDOB, PCYT1A, KCNK5, AC007325.2, TMEM150B
